Organism: Macaca mulatta
Source: Gene Ontology annotations
Aspect: biological process
Evidence codes: IBA biological aspect of ancestor

Genes annotated directly (1):
- SIGLEC1 (sialic acid binding Ig like lectin 1): involved in, IBA

GO term: clathrin-dependent endocytosis of virus by host cell
Any clathrin-mediated endocytosis that is involved in the uptake of a virus into a host cell. Begins by invagination of a specific region of the host cell plasma membrane around the bound virus to form a clathrin-coated pit, which then pinches off to form a clathrin-coated endocytic vesicle containing the virus.
Identifier: GO:0075512
Synonyms: clathrin-mediated endocytosis of virus by host cell; viral penetration via clathrin-mediated endocytosis
Parent terms: is a receptor-mediated endocytosis of virus by host cell; is a clathrin-dependent endocytosis
